GO term: retina morphogenesis in camera-type eye
Species: Macaca mulatta
Database: Gene Ontology annotations
Description: The process in which the anatomical structure of the retina is generated and organized.
Identifier: GO:0060042
Synonyms: retina morphogenesis in camera-style eye; retinogenesis
Parent terms: is a anatomical structure morphogenesis; part of camera-type eye morphogenesis; part of retina development in camera-type eye
Child terms with annotated genes: retina layer formation (14); retinal bipolar neuron differentiation (1); embryonic retina morphogenesis in camera-type eye (6); camera-type eye photoreceptor cell differentiation (9)
Aspect: biological process
Evidence codes: IEA electronic annotation

Genes annotated directly: involved in, IEA (4):
CRB1, DLL1, LRP5, PROM1

Further genes annotated to more specific terms (25):
- ATP8A2 (ATPase phospholipid transporting 8A2)
- CALB1 (calbindin 1)
- CRB2 (crumbs cell polarity complex component 2)
- FOXN4 (forkhead box N4)
- HIPK1 (homeodomain interacting protein kinase 1)
- HIPK2 (homeodomain interacting protein kinase 2)
- LHX1 (LIM homeobox 1)
- LOC696443
- MEGF11 (multiple EGF like domains 11)
- NRL (neural retina leucine zipper)
- PROX1 (prospero homeobox 1)
- PROX2 (prospero homeobox 2)
- PTF1A (pancreas associated transcription factor 1a)
- PTPRM (protein tyrosine phosphatase receptor type M)
- RBP4 (retinol binding protein 4)
- RDH13 (retinol dehydrogenase 13)
- RORB (RAR related orphan receptor B)
- RS1 (retinoschisin 1)
- SAMD7 (sterile alpha motif domain containing 7)
- SDK2 (sidekick cell adhesion molecule 2)
- SOX9 (SRY-box transcription factor 9)
- TFAP2B (transcription factor AP-2 beta)
- THY1 (Thy-1 cell surface antigen)
- TSPAN12 (tetraspanin 12)
- ZHX2 (zinc fingers and homeoboxes 2)
